# FAXC

Organism: Homo sapiens
Source: miEAA, miRTarBase mature

microRNAs (110):
- hsa-miR-6849-3p
- hsa-miR-548c-3p
- hsa-miR-6864-3p
- hsa-miR-6807-5p
- hsa-miR-942-5p
- hsa-miR-6773-3p
- hsa-miR-498-5p
- hsa-miR-125a-3p
- hsa-miR-324-3p
- hsa-miR-18a-3p
- hsa-miR-6720-5p
- hsa-miR-6088
- hsa-miR-8082
- hsa-miR-6843-3p
- hsa-miR-548aj-3p
- hsa-miR-5697
- hsa-miR-2116-3p
- hsa-miR-877-3p
- hsa-miR-1913
- hsa-miR-4287
- hsa-miR-4652-3p
- hsa-miR-17-5p
- hsa-miR-6131
- hsa-miR-4708-5p
- hsa-miR-93-5p
- hsa-miR-215-3p
- hsa-miR-6873-3p
- hsa-miR-204-5p
- hsa-miR-3130-3p
- hsa-miR-3609
- hsa-miR-500b-5p
- hsa-miR-6819-3p
- hsa-miR-4685-3p
- hsa-miR-4770
- hsa-miR-4778-3p
- hsa-miR-4743-3p
- hsa-miR-335-3p
- hsa-miR-4766-5p
- hsa-miR-4668-3p
- hsa-miR-1224-3p
- hsa-miR-150-5p
- hsa-miR-4659b-3p
- hsa-miR-6747-3p
- hsa-miR-583
- hsa-miR-873-3p
- hsa-miR-1297
- hsa-miR-6848-3p
- hsa-miR-548aq-3p
- hsa-miR-4662a-3p
- hsa-miR-4777-3p
- hsa-miR-548am-3p
- hsa-miR-548ah-5p
- hsa-miR-6845-3p
- hsa-miR-4279
- hsa-miR-6888-3p
- hsa-miR-2682-3p
- hsa-miR-548ae-3p
- hsa-miR-6875-3p
- hsa-miR-4713-5p
- hsa-miR-6832-3p
- hsa-miR-488-3p
- hsa-miR-4465
- hsa-miR-4252
- hsa-miR-574-5p
- hsa-miR-20b-5p
- hsa-miR-548j-3p
- hsa-miR-372-5p
- hsa-miR-211-5p
- hsa-miR-20a-5p
- hsa-miR-616-5p
- hsa-miR-26b-5p
- hsa-miR-526b-3p
- hsa-miR-362-5p
- hsa-miR-192-5p
- hsa-miR-6800-3p
- hsa-miR-519d-3p
- hsa-miR-106a-5p
- hsa-miR-3934-5p
- hsa-miR-15b-5p
- hsa-miR-215-5p
- hsa-miR-4455
- hsa-miR-5586-5p
- hsa-miR-106b-5p
- hsa-miR-143-3p
- hsa-miR-6512-3p
- hsa-miR-6867-5p
- hsa-miR-373-5p
- hsa-miR-371b-5p
- hsa-miR-764
- hsa-miR-6833-3p
- hsa-miR-6752-3p
- hsa-miR-627-3p
- hsa-miR-4796-3p
- hsa-miR-6877-3p
- hsa-miR-329-5p
- hsa-miR-4534
- hsa-miR-511-3p
- hsa-miR-4635
- hsa-miR-532-3p
- hsa-miR-6781-3p
- hsa-miR-3672
- hsa-miR-4768-5p
- hsa-miR-1305
- hsa-miR-501-5p
- hsa-miR-26a-5p
- hsa-miR-371a-5p
- hsa-miR-548ah-3p
- hsa-miR-3620-3p
- hsa-miR-548x-3p
- hsa-miR-4659a-3p
